Organism: Caenorhabditis elegans
Source: WormEnrichr library Anatomic Associations WormBase 2018
Set type: genes associated with an anatomical structure

Genes (70):
alg-1, alx-1, apr-1, apx-1, atg-4.1, bar-1, cdf-1, ceh-20, cki-1, cki-2, dab-1, daf-12, ddb-1, dep-1, dpy-22, dre-1, dsl-1, ect-2, egl-17, egl-18, eor-1, eor-2, eps-8, evl-20, gon-14,
lag-2, let-23, let-418, let-502, let-60, let-7, let-765, lin-11, lin-12, lin-17, lin-25, lin-31, lin-35, lin-36, lin-39, lin-4, lin-53, lip-1, mir-84, nhr-25, osm-11, pak-1, plx-1, pry-1, puf-8,
ref-2, sel-1, sel-2, sel-8, sem-4, sem-5, set-1, set-16, set-2, smo-1, smp-1, sop-3, sur-2, sur-5, syg-2, trr-1, unc-62, vav-1, vrk-1, wdr-5.1

Set: P6.p(WBbt:0006894)
